HSN(WBbt:0006830)
Caenorhabditis elegans, WormEnrichr library Anatomic Associations WormBase 2018

Set type: genes associated with an anatomical structure

Genes (112):
nlp-15, rsy-1, gsa-1, ret-1, goa-1, nlp-1, tbb-4, ceh-20, lin-39, eor-2, lgc-55, nlp-3, abts-1, sem-4, sel-10, egl-1, mom-2, cat-1, prkl-1, unc-103, mig-2, arr-1, eat-16, unc-14, inx-3,
elpc-3, inx-7, dsh-1, ulp-4, aak-2, fntb-1, rig-6, ceh-13, egl-5, rsbp-1, arrd-17, nhr-62, fmi-1, vang-1, nid-1, tph-1, nra-4, unc-69, ags-3, gbas-1, cam-1, ife-4, kal-1, lgc-58, igcm-1,
irk-1, egl-47, mig-10, nlg-1, unc-17, bas-1, amx-2, mec-6, ebax-1, mpz-1, lin-4, egl-6, cca-1, nhx-5, dhc-3, nck-1, syg-1, gar-2, unc-76, egl-21, kin-20, egl-44, unc-77, unc-2, ida-1,
aho-3, mau-2, baz-2, unc-86, ari-1.1, unc-53, top-1, flp-19, hlh-14, cdh-3, plr-1, lin-14, madd-2, egl-46, grk-2, acr-14, ins-18, hlh-3, egl-43, unc-9, clh-3, gei-8, lin-2, kcc-2, unc-51,
ten-1, unc-73, lgc-53, pxf-1, mab-23, puf-9, sdn-1, rep-1, elpc-1, tba-6, eel-1, ptps-1
